# PMC5364060-NIHMS808256-supplement-supp table1.xlsx-LG1 Pathways Down - Genes-Adipogenesis

Organism: Homo sapiens
Source: Enrichr library Rummagene signatures
Set type: gene sets mined from supplementary tables of open-access papers
Resource: https://rummagene.com/

Labelled down (50):
ACAA2, ACADM, ACLY, ADCY6, AGPAT3, ALDOA, APLP2, ATP1B3, BAZ2A, C3, CCNG2, CDKN2C, COL15A1, CRAT, CS, DBT, DHCR7, DHRS7, DLAT, ECHS1, ESRRA, ETFB, FAH, GADD45A, GBE1,
GPAT4, GPX3, GPX4, HADH, IMMT, ITSN1, LIFR, MYLK, NMT1, PDCD4, PFKL, PHYH, PTCD3, PTGER3, REEP6, RETSAT, RIOK3, RREB1, SLC19A1, SLC1A5, SLC25A1, SQOR, TKT, UBC, UCK1

Study: PMC5364060
